azoospermia
Xenopus tropicalis, Alliance of Genome Resources disease annotations

A male infertility disease characterized by the absence of any measurable level of sperm in semen.

Identifier: DOID:14227
Parent terms: is a male infertility
Child terms with annotated genes: spermatogenic failure 3 (1); spermatogenic failure 15 (1); spermatogenic failure 4 (1); spermatogenic failure 22 (1); spermatogenic failure 14 (1); spermatogenic failure 23 (1); X-linked spermatogenic failure 2 (1); congenital bilateral absence of vas deferens (2); spermatogenic failure 48 (1); spermatogenic failure 52 (1); spermatogenic failure 50 (1); spermatogenic failure 61 (1); spermatogenic failure 62 (1); spermatogenic failure 60 (1); spermatogenic failure 59 (1)
Evidence codes: IEA electronic annotation

Associated genes (32):
- brdt (bromodomain, testis-specific): implicated via orthology, IEA based on BRDT (Hsa) | marker via orthology, IEA based on BRDT (Hsa)
- bscl2 (Berardinelli-Seip congenital lipodystrophy 2 (seipin)): implicated via orthology, IEA based on Bscl2 (Rno)
- cdc34 (cell division cycle 34): implicated via orthology, IEA based on CDC34 (Sce)
- cdc42bpa (CDC42 binding protein kinase alpha): implicated via orthology, IEA based on gek (Dme)
- cdc42bpb (CDC42 binding protein kinase beta): implicated via orthology, IEA based on gek (Dme)
- cdc42bpg (CDC42 binding protein kinase gamma): implicated via orthology, IEA based on gek (Dme)
- cldn2 (claudin 2): implicated via orthology, IEA based on CLDN2 (Hsa)
- dmpk (DM1 protein kinase): implicated via orthology, IEA based on gek (Dme)
- dmrt2 (doublesex and mab-3 related transcription factor 2): implicated via orthology, IEA based on dmrt11E (Dme)
- ercc1 (excision repair cross-complementation group 1): implicated via orthology, IEA based on ERCC1 (Hsa)
- esrra (estrogen related receptor alpha): implicated via orthology, IEA based on ERR (Dme)
- esrrb (estrogen related receptor beta): implicated via orthology, IEA based on ERR (Dme)
- esrrg (estrogen related receptor gamma): implicated via orthology, IEA based on ERR (Dme)
- esrrgr (estrogen-related receptor gamma-related): implicated via orthology, IEA based on ERR (Dme)
- gopc (golgi-associated PDZ and coiled-coil motif containing): implicated via orthology, IEA based on Gopc (Mmu)
- isyna1 (inositol-3-phosphate synthase 1): implicated via orthology, IEA based on Inos (Dme)
- ndst1 (N-deacetylase/N-sulfotransferase (heparan glucosaminyl) 1): implicated via orthology, IEA based on sfl (Dme)
- ndst2 (N-deacetylase/N-sulfotransferase (heparan glucosaminyl) 2): implicated via orthology, IEA based on sfl (Dme)
- ndst3 (N-deacetylase/N-sulfotransferase (heparan glucosaminyl) 3): implicated via orthology, IEA based on sfl (Dme)
- ndst4 (N-deacetylase/N-sulfotransferase (heparan glucosaminyl) 4): implicated via orthology, IEA based on sfl (Dme)
- ptprd (protein tyrosine phosphatase receptor type D): implicated via orthology, IEA based on Lar (Dme)
- ptprf (protein tyrosine phosphatase receptor type F): implicated via orthology, IEA based on Lar (Dme)
- rbbp4 (retinoblastoma binding protein 4): implicated via orthology, IEA based on Caf1-55 (Dme)
- rbbp7 (retinoblastoma binding protein 7): implicated via orthology, IEA based on Caf1-55 (Dme), RBBP7 (Hsa)
- scaper (S-phase cyclin A-associated protein in the ER): implicated via orthology, IEA based on ssp3 (Dme)
- sycp3 (synaptonemal complex protein 3): implicated via orthology, IEA based on Sycp3 (Mmu)
- tdrkh (tudor and KH domain containing): implicated via orthology, IEA based on papi (Dme)
- ube2g1 (ubiquitin conjugating enzyme E2 G1): implicated via orthology, IEA based on CDC34 (Sce)
- ube2r2 (ubiquitin conjugating enzyme E2 R2): implicated via orthology, IEA based on CDC34 (Sce)
- yipf5 (Yip1 domain family member 5): implicated via orthology, IEA based on Yip1d1 (Dme)
- yipf7 (Yip1 domain family member 7): implicated via orthology, IEA based on Yip1d1 (Dme)
- znf622 (zinc finger protein 622): implicated via orthology, IEA based on CG6769 (Dme)

Further genes annotated to more specific terms (15):
- cftr (cystic fibrosis transmembrane conductance regulator)
- meiob (meiosis specific with OB domains)
- m1ap (meiosis 1 associated protein)
- tex14 (testis expressed 14, intercellular bridge forming factor)
- syce1 (synaptonemal complex central element protein 1)
- srsf6 (serine/arginine-rich splicing factor 6)
- stag3 (STAG3 cohesin complex component)
- zmynd15 (zinc finger, MYND-type containing 15)
- xrcc2 (DNA repair protein XRCC2-like)
- terb2 (telomere repeat binding bouquet formation protein 2)
- adgrg2 (adhesion G protein-coupled receptor G2)
- tex11 (testis expressed 11)
- rnf212 (ring finger protein 212)
- terb1 (telomere repeat binding bouquet formation protein 1)
- six6os1 (six6 opposite strand transcript 1)
